Set: synapse
Species: Homo sapiens
Database: Harmonizome dataset COMPARTMENTS Curated Protein Localization Evidence Scores
Description: The junction between a nerve fiber of one neuron and another neuron or muscle fiber or glial cell; the site of interneuronal communication. As the nerve fiber approaches the synapse it enlarges into a specialized structure, the presynaptic nerve ending, which contains mitochondria and synaptic vesicles. At the tip of the nerve ending is the presynaptic membrane; facing it, and separated from it by a minute cleft (the synaptic cleft) is a specialized area of membrane on the receiving cell, known as the postsynaptic membrane. In response to the arrival of nerve impulses, the presynaptic nerve ending secretes molecules of neurotransmitters into the synaptic cleft. These diffuse across the cleft and transmit the signal to the postsynaptic membrane. (Gene Ontology, GO_0045202)
Set type: cellular component
Association: protein-cellular component associations by integrating evidence from manual literature curation
Measurement: association by literature curation

Genes (549):
CHRM2, GABRD, GABRE, GABRP, ITGB1, SNCAIP, GABRQ, GABRB2, GABRA5, GABRA4, GABRA6, CHRNA5, CHRNA6, CHRNA7, GRIA3, CHRFAM7A, SNCA, DMXL2, CHRM3, CHRM4, CHRM5, RAPSN, VAMP2, GRIK1, AMPH,
PICK1, GRIA4, GLRB, AGRN, CHRNA1, CHRNA2, SEPTIN5, CHRNE, GABRB3, CHRND, CHRNG, GABRB1, SYN3, SYN2, CABP4, APBB1, HOMER2, GABRR1, GABRR2, GRIN3A, CACNA1C, CHRNA3, GABRA1, GABRA3, COPS4,
COPS5, CXADR, GABRA2, CABP1, DNM2, GABBR2, MYO7A, SPOCK1, APP, SYNE1, CHRM1, NLGN4X, SYT1, GRIN2B, GRIN2C, SYT4, GLRA1, HTR3A, GRIK5, SYP, GRIK4, GRIK3, GRIK2, MAP1S, SNAPIN,
UTRN, CLN3, CADPS2, NCS1, TLN2, ZC4H2, CHRNB1, CHRNB3, CHRNB2, CHRNB4, ATP1A3, NRXN1, SLC17A5, DTNBP1, PPT1, ANKS1B, DLG4, CYFIP2, CPLX2, TOR1A, GLRA3, DLG1, GLRA2, CACNB4, PCDH8,
SYNGR3, ERC1, GRIN2A, GRIN2D, NLGN2, MPDZ, COLQ, GABRG1, GABRG3, SHC4, CDK5R1, CACNG5, SV2C, UNC13A, TENM2, SV2B, GRM7, SV2A, RIMS4, RIMS1, RIMS3, CNTNAP4, PDE2A, UNC13C, UNC13B,
HCRT, STRN, SYN1, NSMF, GRIN1, MUSK, GRIA1, NUFIP1, DNAJA3, APBA1, TULP1, SNAP25, ERC2, MME, SLC30A3, ARFGEF2, BSN, RPH3A, TRPV1, RGS14, FGFR2, GPER1, CACNG8, SYNDIG1, F2R,
SLC32A1, NLGN1, PCLO, SLC17A6, DNM3, SLC18A2, TMEM163, ATCAY, LRRK2, CDK5, PI4K2A, BRSK1, CNIH3, SLC17A7, TRAPPC4, NEURL1, SRGAP3, SRGAP2, SYT11, RAB11B, NLGN3, MAGI2, SLC17A8, IL1RAPL1, ICA1,
AAK1, TPRG1L, CNIH2, SEMA4C, OTOF, MAGEE1, PPFIA4, APBB2, SARM1, ACHE, PPFIA1, PPFIA3, PPFIA2, ATAD1, MT3, PDLIM5, SLC6A17, CPEB4, SIPA1L1, NETO1, SRPX2, PCDH15, SRCIN1, CPEB3, RAPGEF2,
RAB5A, SHISA9, EFNB1, ADGRL1, LGI1, PRR7, ARPC2, SEPTIN11, DNMBP, CRIPT, ANK2, STXBP5, CLSTN1, DVL1, DTNA, PACSIN1, PTK2B, CNTN2, ANK3, GOPC, CHRNA10, TBC1D24, CADM2, GRID2, MINK1,
GAP43, CPLX3, CPLX4, GRID1, SYNPR, SCAMP5, PICALM, GPHN, SYT12, ARC, GLRA4, SERPINE2, ENAH, SEPTIN3, ARHGAP32, MPST, RAB3A, EGFLAM, OLFM1, OLFM2, OLFM3, DNM1L, CADPS, PJA2, KCNJ4,
PSD3, HOMER1, RIMBP2, HOMER3, PPP1R9A, PPP1R9B, MFF, CPT1C, LRRTM1, LRRTM3, LRRTM2, GRIA2, NRN1, WASF1, FARP1, VAMP7, LRRTM4, VAMP3, VAMP1, CAD, HAP1, GIPC1, PRRT1, PRRT2, MTMR2,
CBLN1, P2RY1, TANC1, LRFN3, LRFN2, CTNNB1, LRFN1, SNAP29, SNAP23, ARF1, CBLN4, CBLN3, LZTS1, DLG2, LRRC4B, LRRC4C, CYFIP1, FRRS1L, FAIM2, TAMALIN, DMD, KLHL17, SYPL2, SYPL1, VTI1B,
KCTD12, KCTD16, DACT1, CAV3, SHANK3, SHANK2, SHANK1, GRID2IP, DISC1, FZD3, MACO1, SAMD4A, GABBR1, RUSC1, ARHGAP44, HTR2B, ABI1, ZNRF2, ZNRF1, CAMK2A, GRIN3B, LRRC4, LRRC7, DENND1A, EPHA4,
NECTIN1, NECTIN3, IGSF9, LRP6, LRP4, FBXO45, CHRNA9, CHRNA4, LIN7A, LIN7C, NLGN4Y, NPTN, RPS6KB1, CTBP2, ITSN1, BCL2L1, EMB, GABRR3, RABAC1, RASGRP2, SYNPO, VTI1A, LIN7B, SVOP, GRM2,
PSEN2, VWC2L, CAMK2N1, GRM3, KCTD8, DLGAP3, GRIP1, CASK, GABRG2, DLGAP1, DAG1, PSEN1, DLGAP2, GRM1, GRM6, GRM5, GRM4, GRM8, AXIN1, AXIN2, CPEB1, PHACTR1, GHRH, SSPN, SH3KBP1,
VWC2, MAP1B, NOS1, PRIMA1, ASIC1, ITGA7, SYT7, ASIC2, SUMO1, HTR3B, TH, LAMB2, CADM1, MIB1, PTCH1, MYH9, HCN4, MGLL, CLSTN3, CALCA, DDC, PTEN, L1CAM, ARFGAP1, IGSF9B,
LRP8, ADAM10, ITGA3, SYT17, CNGB1, ILK, KCNC4, ITGA5, FOSL1, EPHA7, FYN, USP14, PRSS12, SYNGR2, DOK7, SLC9A6, PLCB4, RAB3C, RAB3B, SYT2, GSG1L, SLC2A8, DLGAP4, SYT10, CCK,
SYT9, SPART, ADRA2A, SYT8, TRIM9, SCAMP1, MYH10, LYN, SEMA4F, NRCAM, SEMA4B, STX1A, ITPR1, ADD1, SYT6, SYT5, PRKCG, SYT3, SOS1, FMR1, PFN2, PTPRN2, IFNGR1, SNTB1, PPFIBP2,
CTNND1, MAPK8IP1, PRKAR1A, NIPSNAP1, MDM2, SYTL4, CIB2, DTNB, LGI3, CTTNBP2, SNPH, PPFIBP1, SNTB2, CDH8, CDH2, CACFD1, RAB8B, RAB8A, MYD88, DLG3, ACTB, EPS8, ACTR3, UBE2I, NRG1,
SYNGR1, BDNF, IQSEC3, OPHN1, MYRIP, MPP4, MAF1, ADCYAP1, GAD2, ATP1A2, SPHK1, NEFM, NMNAT2, OXT, ATP6V0D1, CDK16, ARRB2, ARRB1, DBNL, PIAS3, NMU, CPLX1, ANK1, YWHAZ, NDUFS7,
SHARPIN, SEPTIN2, CEP112, SEPTIN6, NETO2, PLAT, DAB1, DRD4, DRD2, KIF3A, CALB1, P2RX6, P2RX4, USH1C, DNAJC6, DNAJC5, SNCB, NTRK2, PDZRN3, P2RX1, COL4A5, P2RX3, P2RX2, ITGA8, CDH15,
AP3D1, EFNA2, PRKACA, KCNK9, BIN1, DES, SLC40A1, DOC2A, DOC2B, KCNC3, STON2, SYNC, ALS2, SYDE1, CAMK2D, CNKSR2, KCNB1, ARR3, ADORA1, SNTA1, OPRD1, CLSTN2, HDAC4, ZMYND19
